Organism: Rattus norvegicus
Source: Rat Genome Database, Mammalian Phenotype annotations

Genes whose perturbation gives this phenotype (1):
- Wwox (WW domain-containing oxidoreductase): PMID:18676360

Phenotype: abnormal gonadotroph morphology
any structural anomaly of the anterior pituitary cells that can produce both follicle stimulating hormone (FSH) and luteinizing hormone (LH)
Identifier: MP:0008325
Synonyms: abnormal gonadotrope morphology; abnormal gonadotrophic hormone secreting cell morphology; abnormal LH-secreting cells
Parent terms: is a abnormal adenohypophysis morphology
